MTM1 (Homo sapiens): relations recorded in curated interaction databases

MTM1 interacts with AKR7A2 (BioGRID) [PMID 27432908]; BIN1 (IntAct/BioGRID) [PMID 23917616]; BTG3 (IntAct) [PMID 35914814]; CALU (BioGRID) [PMID 27432908]; CCT5 (BioGRID) [PMID 28675297]; CCT7 (BioGRID) [PMID 28675297]; CCT8L1P (BioGRID) [PMID 27432908]; CGA (BioGRID) [PMID 33961781]; CHCHD3 (BioGRID) [PMID 28675297]; CIAO1 (BioGRID) [PMID 27432908]; CUL4A (BioGRID) [PMID 26344197]; DES (IntAct) [PMID 21135508]; EDEM1 (BioGRID) [PMID 28675297]; EXOC4 (IntAct/DIP) [PMID 26760201]; GANAB (BioGRID) [PMID 28675297]; HAX1 (BioGRID) [PMID 25659891]; HECTD1 (BioGRID) [PMID 28675297]; HELZ (BioGRID) [PMID 28675297]; HLA-C (IntAct/BioGRID) [PMID 25659891, 27880917]; HSPD1 (BioGRID) [PMID 28675297]; ILK (BioGRID) [PMID 27432908]; IMMT (BioGRID) [PMID 27432908, 28675297]; KBTBD7 (IntAct/BioGRID) [PMID 20562859]; KMT2A (BioGRID) [PMID 9537414]; KRAS (IntAct/BioGRID) [PMID 30194290].
MTM1 interacts with KRT2 (IntAct/BioGRID) [PMID 25659891, 27880917]; KRT5 (IntAct/BioGRID) [PMID 25659891, 27880917]; MTFR1 (BioGRID) [PMID 27432908]; MTMR10 (BioGRID) [PMID 27432908]; MTMR11 (IntAct/BioGRID) [PMID 25659891, 27880917]; MTMR12 (IntAct/HPRD) [PMID 12847286]; NDUFA9 (BioGRID) [PMID 27432908]; NRAS (IntAct) [PMID 30194290]; OSBPL3 (BioGRID) [PMID 28675297]; OXA1L (BioGRID) [PMID 27432908]; PCM1 (BioGRID) [PMID 28675297]; PFAS (BioGRID) [PMID 28675297]; PMPCA (BioGRID) [PMID 35831314]; POTEF (BioGRID) [PMID 33961781]; PPFIA1 (BioGRID) [PMID 28675297]; PSMD1 (BioGRID) [PMID 28675297]; PSMD11 (BioGRID) [PMID 28675297]; PSMD7 (BioGRID) [PMID 28675297]; PTPN9 (BioGRID) [PMID 33961781]; PTPRH (BioGRID) [PMID 28675297]; RCN1 (BioGRID) [PMID 27432908, 28675297]; RELCH (IntAct/BioGRID) [PMID 25659891, 27880917]; RET (BioGRID) [PMID 28675297]; SAMM50 (BioGRID) [PMID 27432908]; SCO1 (BioGRID) [PMID 28675297].
MTM1 interacts with SCO2 (BioGRID) [PMID 27432908]; SDC3 (BioGRID) [PMID 28675297]; SEC16A (BioGRID) [PMID 28675297]; SNX17 (IntAct/BioGRID) [PMID 25659891, 27432908, 27880917, 28514442, 33961781]; SNX2 (BioGRID) [PMID 25659891, 28675297]; SNX27 (BioGRID) [PMID 34315543]; SNX6 (BioGRID) [PMID 27432908]; SOAT1 (BioGRID) [PMID 27432908]; STIP1 (BioGRID) [PMID 27432908, 28675297]; STOML2 (BioGRID) [PMID 25659891, 27432908]; TARBP2 (BioGRID) [PMID 27432908]; TMX3 (BioGRID) [PMID 25659891]; TRIM67 (BioGRID) [PMID 36215168]; TRIML2 (IntAct/BioGRID) [PMID 28514442, 33961781]; TUBA3C (IntAct/BioGRID) [PMID 28514442, 33961781]; TUBA3D (IntAct) [PMID 28514442]; UBR5 (BioGRID) [PMID 28675297]; VBP1 (BioGRID) [PMID 27432908]; VCP (BioGRID) [PMID 28675297]; YWHAH (IntAct/BioGRID) [PMID 28514442, 33961781]; ZNF548 (BioGRID) [PMID 28675297]; ZRANB1 (BioGRID) [PMID 35944360].